microRNA set: negative regulation of retrograde transport, endosome to Golgi (GO:1905280)
Species: Homo sapiens
Database: miEAA, GO Annotations indirect mature

microRNAs (4):
hsa-miR-877-3p hsa-miR-23b-3p hsa-miR-124-3p hsa-miR-155-5p
